Organism: Homo sapiens
Source: miEAA, miRPathDB GO Biological process mature

microRNAs (21):
hsa-miR-376c-3p, hsa-miR-200c-3p, hsa-miR-1471, hsa-miR-34a-5p, hsa-miR-181a-5p, hsa-miR-206, hsa-miR-34c-5p, hsa-miR-200a-3p, hsa-miR-429, hsa-miR-221-3p, hsa-miR-130a-3p, hsa-miR-145-5p, hsa-miR-34b-5p, hsa-miR-200b-3p, hsa-miR-101-3p, hsa-miR-572, hsa-miR-196b-5p, hsa-miR-199a-5p, hsa-miR-23b-5p, hsa-miR-449a, hsa-miR-590-5p

microRNA set: lens development in camera-type eye
